response to light stimulus
Homo sapiens, Harmonizome dataset GO Biological Process Annotations 2025

Any process that results in a change in state or activity of a cell or an organism (in terms of movement, secretion, enzyme production, gene expression, etc.) as a result of a light stimulus, electromagnetic radiation of wavelengths classified as infrared, visible or ultraviolet light. (Gene Ontology, GO_0009416)

Link: http://amigo.geneontology.org/amigo/term/GO:0009416
Set type: biological process
Association: gene-biological process associations from curated gene annotations
Measurement: association by literature curation

Genes (60):
AANAT, BRSK1, CCAR2, CDKN2D, CIRBP, CLOCK, COPS3, CPT1B, CRY1, CRY2, DCT, DDB2, DRD2, DTL, ELANE, ERCC3, ERCC4, ERCC5, ERCC8, FECH, GNAT1, GPR52, GPR88, GTF2H2, MAP2K7,
MAP4K3, MAPK10, MAPK8, MEN1, MSH6, OPN1LW, OPN1MW3, OPN1SW, OPN3, OPN4, OPN5, PCLAF, POLD1, PRIMPOL, REV1, RGL4, RHOD, RPAIN, RRH, SERPINB13, SIRT6, SLC24A1, SLC24A4, SPRTN, TP53I13,
TRIM32, TRPM1, TYR, UBE2A, UBE2B, UBE4B, USF1, USP1, UVSSA, ZRANB3
